oxidoreductase activity, acting on the aldehyde or oxo group of donors, disulfide as acceptor
Sus scrofa, Gene Ontology annotations

Catalysis of an oxidation-reduction (redox) reaction in which an aldehyde or ketone (oxo) group acts as a hydrogen or electron donor and reduces a disulfide.

Identifier: GO:0016624
Synonyms: oxidoreductase activity, acting on the aldehyde or oxo group of donors, disulphide as acceptor
Parent terms: is a oxidoreductase activity, acting on the aldehyde or oxo group of donors
Child terms with annotated genes: branched-chain 2-oxo acid dehydrogenase activity (2); oxoglutarate dehydrogenase (succinyl-transferring) activity (2); pyruvate dehydrogenase (acetyl-transferring) activity (2); 2-oxoadipate dehydrogenase activity (1)
Aspect: molecular function
Evidence codes: IEA electronic annotation

Genes annotated directly: enables, IEA (5):
BCKDHA, DHTKD1, OGDH, OGDHL, PDHA1

Further genes annotated to more specific terms (2):
BCKDHB, PDHB
